Organism: Caenorhabditis elegans
Source: WormBase phenotype annotations

Genes whose perturbation gives this phenotype (11):
- fbxa-6 (F-box domain-containing protein): (RNAi) WBPaper00004215
- npr-30 (G-protein coupled receptors family 1 profile domain-containing protein): (RNAi) WBPaper00004215
- aspm-1 (Calponin-homology (CH) domain-containing protein): (RNAi) WBPaper00032910
- cTel54X.2 (F-box domain-containing protein): (RNAi) WBPaper00004215
- emb-27 (Cell division cycle protein 16 homolog): (allele) WB:WBVar00145381
- mat-1 (Cell division cycle protein 27 homolog): (RNAi) WBPaper00005823
- ify-1 (Securin-like protein): (RNAi) WBPaper00005604
- cls-2 (Protein CLASP-2;TOG domain-containing protein): (RNAi) WBPaper00037073
- air-2 (Aurora/IPL1-related protein kinase 2): (RNAi) WBPaper00004268
- emb-30 (Abnormal embryogenesis protein 30): (RNAi) WBPaper00003989
- cmd-1 (Calmodulin;EF-hand domain-containing protein): (RNAi) WBPaper00032910

Phenotype: no polar body formation
Animals lack the two small cells produced, each during one of the two meiotic cell divisions (Wormatlas).
Identifier: WBPhenotype:0000372
Parent terms: is a meiosis variant; is a cell phenotype
